Organism: Homo sapiens
Source: Harmonizome dataset GeneRIF Biological Term Annotations
Set type: biological term
Association: gene-biological term associations from literature-supported statements describing functions of genes
Measurement: association by literature curation

Genes (70):
- ADM (adrenomedullin)
- ANKRD17 (ankyrin repeat domain 17)
- APOH (apolipoprotein H)
- ATG16L1 (autophagy related 16 like 1)
- AZU1 (azurocidin 1)
- B2M (beta-2-microglobulin)
- CALCOCO2 (calcium binding and coiled-coil domain 2)
- CAMP (cathelicidin antimicrobial peptide)
- CCL14 (C-C motif chemokine ligand 14)
- CCL15 (C-C motif chemokine ligand 15)
- CTSS (cathepsin S)
- CXCL10 (C-X-C motif chemokine ligand 10)
- CXCL11 (C-X-C motif chemokine ligand 11)
- CXCL9 (C-X-C motif chemokine ligand 9)
- DEFA1 (defensin alpha 1)
- DEFA1B (defensin alpha 1B)
- DEFA3 (defensin alpha 3)
- DEFA5 (defensin alpha 5)
- DEFB104A (defensin beta 104A)
- DEFB4A (defensin beta 4A)
- DUOX2 (dual oxidase 2)
- EPPIN (epididymal peptidase inhibitor)
- H2BC11 (H2B clustered histone 11)
- H2BC12 (H2B clustered histone 12)
- HMGB1 (high mobility group box 1)
- HP (haptoglobin)
- HRG (histidine rich glycoprotein)
- IDO1 (indoleamine 2,3-dioxygenase 1)
- IFNG (interferon gamma)
- IL12B (interleukin 12B)
- IL27 (interleukin 27)
- IL4I1 (interleukin 4 induced 1)
- KNG1 (kininogen 1)
- LEAP2 (liver enriched antimicrobial peptide 2)
- LRSAM1 (leucine rich repeat and sterile alpha motif containing 1)
- LTF (lactotransferrin)
- LYG2 (lysozyme g2)
- LYZ (lysozyme)
- MDK (midkine)
- MRGPRX2 (MAS related GPR family member X2)
- MYD88 (MYD88 innate immune signal transduction adaptor)
- NLRP4 (NLR family pyrin domain containing 4)
- NOD1 (nucleotide binding oligomerization domain containing 1)
- NOD2 (nucleotide binding oligomerization domain containing 2)
- PGLYRP1 (peptidoglycan recognition protein 1)
- PGLYRP3 (peptidoglycan recognition protein 3)
- PI3 (peptidase inhibitor 3)
- PLA2G2A (phospholipase A2 group IIA)
- POMC (proopiomelanocortin)
- PPBP (pro-platelet basic protein)
- PRG2 (proteoglycan 2, pro eosinophil major basic protein)
- PTN (pleiotrophin)
- RAB1A (RAB1A, member RAS oncogene family)
- RAB1B (RAB1B, member RAS oncogene family)
- RARRES2 (retinoic acid receptor responder 2)
- REG3A (regenerating family member 3 alpha)
- RNASE3 (ribonuclease A family member 3)
- RNASE7 (ribonuclease A family member 7)
- ROMO1 (reactive oxygen species modulator 1)
- S100A4 (S100 calcium binding protein A4)
- S100A7 (S100 calcium binding protein A7)
- S100A9 (S100 calcium binding protein A9)
- SEMG1 (semenogelin 1)
- SEMG2 (semenogelin 2)
- SFTPA1 (surfactant protein A1)
- SLPI (secretory leukocyte peptidase inhibitor)
- SPAG11B (sperm associated antigen 11B)
- SQSTM1 (sequestosome 1)
- TOR2A (torsin family 2 member A)
- TPT1 (tumor protein, translationally-controlled 1)

Set: antibacterial
